reproductive structure development
Homo sapiens, Gene Ontology annotations

The reproductive developmental process whose specific outcome is the progression of somatic structures that will be used in the process of creating new individuals from one or more parents, from their formation to the mature structures.

Identifier: GO:0048608
Parent terms: is a developmental process involved in reproduction; is a anatomical structure development; part of reproductive system development
Child terms with annotated genes: gonad development (124); prostate gland development (18); genitalia development (23); uterus development (7); oviduct development (2); cervix development (1); seminiferous tubule development (4)
Aspect: biological process
Evidence codes: ISS sequence or structural similarity

Genes annotated directly (2):
- FGFR2 (fibroblast growth factor receptor 2): involved in, ISS
- TCF21 (transcription factor 21): involved in, ISS

Further genes annotated to more specific terms (152):
ACE, ADAM15, ADAM18, ADAM2, ADAM20, ADAM21, ADAM29, ADAM30, ADAM32, ADGRG1, AKAP8, AKR1C3, ALOX15B, AMH, AMHR2, ANG, AR, BASP1, BMPR1B, BOK, C18orf63, CASP2, CASP3, CBL, CCDC182,
CCND1, CEBPB, CGA, CHD7, CRIP1, CSDE1, CTNNA1, CYP19A1, DCANP1, DMRT1, DNAAF11, EIF2B2, EIF2B4, EIF2B5, EREG, FER, FGF8, FGF9, FLNA, FOXF2, FOXL2, FSHB, FSHR, GATA1, GATA3,
GATA4, GATA6, GFRA1, GJA1, GLI1, GNAS, HNF1B, HOXA10, HOXA11, HOXA13, HOXA9, HOXB13, HOXD13, HSD17B3, HYAL3, IDH1, ING2, INHA, INHBA, INHBB, INSR, IRX5, KIT, KITLG, LEP,
LHB, LHCGR, LHX1, LRP2, LSM14B, MAMLD1, MEA1, MKKS, MMP14, MMP19, MMP2, MSH2, NASP, NCOA1, NCOA4, NEUROG1, NIPBL, NKX3-1, NOTCH1, NPPC, NPR2, NR0B1, NR2F2, NR5A1, NR5A2,
NRIP1, NTRK1, NUP107, PDGFRA, PKD1, PRKACG, PRPS1, PRPS1L1, PSAP, PTCH1, PTPN11, PTPRN, QSOX2, RAB13, RARA, RBMY1B, RBP4, REN, RNF38, ROBO2, SALL1, SCX, SHH, SIX4, SLIT2,
SLIT3, SMAD4, SMARCC1, SOD1, SOX15, SOX8, SOX9, SRD5A1, SRD5A2, STRA6, TACR3, TBX3, TEX19, TFAP2C, TGFB2, TIFAB, TLR9, TNFAIP6, UTF1, VEGFA, WNT2B, WNT4, WNT5A, WNT7A, WT1,
ZFP42, ZNF830
